CHARGE syndrome
Homo sapiens, Orphanet rare diseases and associated genes

A multiple congenital anomaly characterized by a broad phenotype with Coloboma, Choanal atresia/stenosis, Cranial nerve dysfunction, and Characteristic external and inner ears (known as the major 4 C's).

Identifier: ORPHA:138
Parent terms: is a Rare syndrome with cardiac malformations; is a Lens shape anomaly; is a Syndrome or malformation associated with head and neck malformations; is a Multiple congenital anomalies/dysmorphic syndrome-intellectual disability; is a Syndromic urogenital tract malformation; is a Rare syndromic genetic deafness; is a Syndromic renal or urinary tract malformation; is a Genetic multiple congenital anomalies/dysmorphic syndrome-intellectual disability; is a Rare disorder with multisystemic involvement and congenital hypogonadotropic hypogonadism; is a Genetic syndrome or malformation associated with head and neck malformations; is a Syndome with combined immunodeficiency due to thymic defect; is a Rare disorder with female infertility due to a congenital hypogonadotropic hypogonadism

Associated genes (2):
- SEMA3E (semaphorin 3E): candidate gene tested, (not yet assessed) PMID:15235037
- CHD7 (chromodomain helicase DNA binding protein 7): disease-causing germline mutation(s), PMID:20301296
